Organism: Homo sapiens
Source: Rat Genome Database disease ontology annotations
Evidence codes: IAGP association of genotype and phenotype; ISS sequence or structural similarity

Genes annotated directly (2):
- MITF (melanocyte inducing transcription factor): IAGP from ClinVar PMID:16199547; ISS from MouseDO
- PAX3 (paired box 3): IAGP from ClinVar; IAGP from OMIM; IAGP from ClinVar PMID:10942418; 15 more

Disease: Waardenburg syndrome type 1
A Waardenburg syndrome characterized by autosomal dominant inheritance of congenital deafness; pigmentation anomalies of eyes, hair, and skin; and dystopia canthorum that has material basis in heterozygous mutation in the PAX3 gene on chromosome 2q36.
Identifier: DOID:0110948
Synonyms: Waardenburg's syndrome type 1; Waardenburg syndrome type I; Waardenburg syndrome with dystopia canthorum; WS1
Parent terms: is a Waardenburg syndrome
